# oxidoreductase activity

Organism: Nakaseomyces glabratus CBS 138
Source: Gene Ontology annotations
Aspect: molecular function
Evidence codes: IEA electronic annotation

Catalysis of an oxidation-reduction (redox) reaction, a reversible chemical reaction in which the oxidation state of an atom or atoms within a molecule is altered. One substrate acts as a hydrogen or electron donor and becomes oxidized, while the other acts as hydrogen or electron acceptor and becomes reduced.

Genes annotated directly: enables, IEA (102):
- ADH1 (alcohol dehydrogenase ADH1)
- ADH2
- ADH6
- AHP1 (thioredoxin peroxidase AHP1)
- ALD4 (aldehyde dehydrogenase (NADP(+)) ALD4)
- ALD5 (aldehyde dehydrogenase (NAD(P)(+)) ALD5)
- CAGL0A02816g
- CAGL0A03014g
- CAGL0A04433g
- CAGL0B02431g
- CAGL0B02519g
- CAGL0B02629g
- CAGL0C03850g
- CAGL0C04191g
- CAGL0C04543g
- CAGL0D00176g
- CAGL0D00198g
- CAGL0D03432g
- CAGL0D03982g
- CAGL0D04752g
- CAGL0D05280g
- CAGL0E01705g
- CAGL0E03850g
- CAGL0E04378g
- CAGL0E06424g
- CAGL0F06061g
- CAGL0F06897g
- CAGL0F06919g
- CAGL0F07777g
- CAGL0F08965g
- CAGL0G03267g
- CAGL0G04213g
- CAGL0G07271g
- CAGL0G08690g
- CAGL0H04125g
- CAGL0H05137g
- CAGL0H06699g
- CAGL0H06831g
- CAGL0H08580g
- CAGL0H09944g
- CAGL0I00748g
- CAGL0I01320g
- CAGL0I02574g
- CAGL0I03740g
- CAGL0J04928g
- CAGL0J08481g
- CAGL0J09394g
- CAGL0K02629g
- CAGL0K05687g
- CAGL0K08844g
- CAGL0K09702g
- CAGL0K10780g
- CAGL0K10890g
- CAGL0K12738g
- CAGL0L00847g
- CAGL0L01111g
- CAGL0L02167g
- CAGL0L06798g
- CAGL0L09537g
- CAGL0L10538g
- CAGL0L12452g
- CAGL0M00374g
- CAGL0M05951g
- CAGL0M07612g
- CAGL0M09713g
- CAGL0M13013g
- CAGL0M14047g
- CYB2 (L-lactate dehydrogenase (cytochrome))
- ERG25 (methylsterol monooxygenase)
- ERG3 (C-5 sterol desaturase)
- FET3 (ferroxidase FET3)
- FRDS1
- FRE6
- GDH2 (glutamate dehydrogenase (NAD(+)))
- GLR1 (glutathione-disulfide reductase GLR1)
- GLT1 (glutamate synthase (NADH))
- GND1 (phosphogluconate dehydrogenase (decarboxylating) GND1)
- GPD1 (glycerol-3-phosphate dehydrogenase (NAD(+)) GPD1)
- GPD2 (glycerol-3-phosphate dehydrogenase (NAD(+)) GPD2)
- GRE3 (trifunctional aldehyde reductase/xylose reductase/glucose 1-dehydrogenase (NADP(+)))
- HBN1 (nitroreductase family protein)
- HFD1 (hexadecenal dehydrogenase)
- HIS4 (trifunctional histidinol dehydrogenase/phosphoribosyl-AMP cyclohydrolase/phosphoribosyl-ATP diphosphatase)
- HOM6 (homoserine dehydrogenase)
- IFA38 (ketoreductase)
- ILV5 (ketol-acid reductoisomerase)
- IRC15
- MDH1 (malate dehydrogenase MDH1)
- NCP1 (NADPH--hemoprotein reductase)
- NOX1
- OYE2
- PRO2 (glutamate-5-semialdehyde dehydrogenase)
- RFS1
- SCS7 (fatty acid alpha-hydroxylase)
- SDH1
- SDH2
- SUR2 (sphingosine hydroxylase)
- TRR1 (thioredoxin-disulfide reductase TRR1)
- TRR2 (thioredoxin-disulfide reductase TRR2)
- TSA1 (thioredoxin peroxidase TSA1)
- YCP4
- YHB1 (flavohemoglobin)

Further genes annotated to more specific terms (74):
PDX3 CCP1 ERG4 CAGL0E06138g HMG1 Cgai3 ERG5 CAGL0K12958g ERG24 CAGL0K05813g PST3 LEU2 PST2 ERG26 CAGL0H03663g CAGL0G00946g LYS12 MTD1 CAGL0G03201g CAGL0J08272g IDP2 CAGL0K01837g CAGL0H00528g cytB GRX4
TRX2 Cgai2 COX2 CAGL0D03520g Cgai1 CAGL0L02035g CAGL0J03124g CAGL0C04697g CAGL0A03740g CAGL0A02387g CAGL0I00242g KGD1 CAGL0M10549g CTA1 CAGL0I06831g TDH3 HOM2 CAGL0L00693g GRE2(B) CAGL0M07271g CAGL0F08239g IDH1 COX1 CAGL0H06919g GPX2
CAGL0K10274g CAGL0J02816g IDP1 CAGL0I00418g CAGL0B00836g IDH2 CAGL0I00264g CAGL0C04873g CAGL0D00528g COX3 CAGL0M12881g CAGL0J03146g CAGL0J00451g CAGL0F02607g ADI1 CAGL0D01958g ERG11 CAGL0M11484g YFH1 CAGL0L11044g ZWF1 CAGL0L12078g CAGL0M12837g CAGL0G06402g

Identifier: GO:0016491
Synonyms: redox activity
Parent terms: is a catalytic activity
Child terms with annotated genes: monooxygenase activity (5); steroid dehydrogenase activity (3); oxidoreductase activity, acting on CH-OH group of donors (30); oxidoreductase activity, acting on the CH-CH group of donors (10); oxidoreductase activity, acting on the CH-NH2 group of donors (4); oxidoreductase activity, acting on the CH-NH group of donors (4); oxidoreductase activity, acting on NAD(P)H (11); oxidoreductase activity, acting on a sulfur group of donors (10); oxidoreductase activity, acting on a heme group of donors (7); oxidoreductase activity, acting on diphenols and related substances as donors (1); oxidoreductase activity, acting on peroxide as acceptor (10); oxidoreductase activity, acting on single donors with incorporation of molecular oxygen (1); oxidoreductase activity, acting on paired donors, with incorporation or reduction of molecular oxygen (9); oxidoreductase activity, acting on superoxide radicals as acceptor (2); oxidoreductase activity, acting on metal ions (1); oxidoreductase activity, acting on CH or CH2 groups (2); oxidoreductase activity, acting on iron-sulfur proteins as donors (1); oxidoreductase activity, acting on the aldehyde or oxo group of donors (15); dioxygenase activity (3)
